PMC3174204__F6
Homo sapiens, Harmonizome dataset PFOCR Pathway Figure Associations 2023

Conserved Regulation of p53 Network Dosage by MicroRNA-125b Occurs through Evolving miRNA-Target Gene Pairs (Pathway Figure Optical Character Recognition, )

Study: PMC3174204
Link: https://pfocr.wikipathways.org/figures/PMC3174204__F6.html
Set type: pathway

Genes (7):
ATM, ATR, BAD, PRKRA, PTEN, TP63, TTR
